Organism: Mus musculus (genes given as human orthologs)
Source: Harmonizome dataset MPO Gene-Phenotype Associations
Set type: phenotype
Association: gene-phenotype associations from phenotyping studies of knockout mice
Measurement: association by various assays depending on phenotype

Genes (9):
AKR1C3, ALPG, B4GALT1, BMP2, FSHR, GHR, INHBB, LPAR3, TIPARP

Gene set: long gestation period
increase in the average duration of a pregnancy (Mammalian Phenotype Ontology, MP_0002293)
Link: http://www.informatics.jax.org/searches/Phat.cgi?id=MP:0002293
